Organism: Mus musculus
Source: Mouse Genome Informatics, Mammalian Phenotype annotations of single-gene genotypes

Genes whose perturbation gives this phenotype (31):
- Shank3 (SH3 and multiple ankyrin repeat domains 3): Shank3<tm2.2Yhj>/Shank3<tm2.2Yhj> PMID:27161151
- Kcnh3 (potassium voltage-gated channel, subfamily H (eag-related), member 3): Kcnh3<tm1.2Tije>/Kcnh3<tm1.2Tije> PMID:20676103
- Tmem87a (transmembrane protein 87A): Tmem87a<em1Glwn>/Tmem87a<em1Glwn> PMID:38422143
- Kcna2 (potassium voltage-gated channel, shaker-related subfamily, member 2): Kcna2<Pgu>/Kcna2<Pgu> PMID:20696761; Kcna2<Pgu>/Kcna2<+> PMID:20696761
- Mrgprd (MAS-related GPR, member D): Mrgprd<tm1.1(cre)And>/Mrgprd<tm1.1(cre)And> PMID:19571152; Mrgprd<tm1Mjz>/Mrgprd<tm1Mjz> PMID:19571152
- Cngb1 (cyclic nucleotide gated channel beta 1): Cngb1<tm1Hazh>/Cngb1<tm1Hazh> PMID:18466748
- C1ql1 (complement component 1, q subcomponent-like 1): C1ql1<tm1.1Yuza>/C1ql1<tm1.1Yuza> PMID:25611509
- Cacna1i (calcium channel, voltage-dependent, alpha 1I subunit): Cacna1i<em1Jqp>/Cacna1i<em1Jqp> PMID:32066662; Cacna1i<em2Jqp>/Cacna1i<em2Jqp> PMID:32066662
- Adcy8 (adenylate cyclase 8): Adcy8<tm1Ljm>/Adcy8<tm1Ljm> PMID:20837544
- Grin3a (glutamate receptor ionotropic, NMDA3A): Grin3a<tm1Nnk>/Grin3a<tm1Nnk> PMID:9620802
- Gjd2 (gap junction protein, delta 2): Gjd2<tm1Kwi>/Gjd2<tm1Kwi> PMID:18498740
- Creb1 (cAMP responsive element binding protein 1): Creb1<tm1Nes>/Creb1<tm1Nes> PMID:20837544
- Kcnh8 (potassium voltage-gated channel, subfamily H (eag-related), member 8): Kcnh8<tm1.1Jmn>/Kcnh8<tm1.1Jmn> PMID:37516908
- Trpc1 (transient receptor potential cation channel, subfamily C, member 1): Trpc1<tm1Lbi>/Trpc1<tm1Lbi> PMID:23188715
- Gabrb1 (gamma-aminobutyric acid type A receptor subunit beta 1): Gabrb1<m1Qnma>/Gabrb1<+> PMID:24281383; Gabrb1<m2Qnma>/Gabrb1<+> PMID:24281383
- Clock (clock circadian regulator): Clock<m1Jt>/Clock<m1Jt> PMID:15967985
- Kcnn2 (potassium intermediate/small conductance calcium-activated channel, subfamily N, member 2): Kcnn2<fri>/Kcnn2<fri> PMID:18604572
- Lamb1 (laminin B1): Lamb1<Lt>/Lamb1<+> PMID:26705335
- Scn10a (sodium channel, voltage-gated, type X, alpha): Scn10a<Psm>/Scn10a<Psm> PMID:22087007
- Slc17a7 (solute carrier family 17 (sodium-dependent inorganic phosphate cotransporter), member 7): Slc17a7<tm1Edw>/Slc17a7<tm1Edw> PMID:15118123
- Cacna1g (calcium channel, voltage-dependent, T type, alpha 1G subunit): Cacna1g<tm1.3Ksak>/Cacna1g<tm1.3Ksak> PMID:19657020
- Grik2 (glutamate receptor, ionotropic, kainate 2 (beta 2)): Grik2<tm1Bvis>/Grik2<tm1Bvis> PMID:11182093
- P2rx3 (purinergic receptor P2X, ligand-gated ion channel, 3): P2rx3<tm1Jwo>/P2rx3<tm1Jwo> PMID:11069182
- Scn11a (sodium channel, voltage-gated, type XI, alpha): Scn11a<tm1Wlf>/Scn11a<tm1Wlf> PMID:17167076; Scn11a<tm1Gsk>/Scn11a<tm1Gsk> PMID:18270172
- Glra1 (glycine receptor, alpha 1 subunit): Glra1<tm1Betz>/Glra1<tm1Betz> PMID:17114051
- Trpc4 (transient receptor potential cation channel, subfamily C, member 4): Trpc4<tm1.1Clph>/Trpc4<tm1.1Clph> PMID:24599464
- Drd4 (dopamine receptor D4): Drd4<tm1(IL2RA)Tao>/Drd4<tm1(IL2RA)Tao> PMID:14684868
- Cacna1b (calcium channel, voltage-dependent, N type, alpha 1B subunit): Cacna1b<tm1Hssh>/Cacna1b<tm1Hssh> PMID:19004821; Cacna1b<tm1.1Dili>/Cacna1b<tm1.1Dili> PMID:20852623; Cacna1b<tm2.1Dili>/Cacna1b<tm2.1Dili> PMID:20852623
- Drd2 (dopamine receptor D2): Drd2<tm1Mok>/Drd2<tm1Mok> PMID:9140068; Drd2<tm1Mok>/Drd2<tm1Mok> PMID:14684868
- Glra2 (glycine receptor, alpha 2 subunit): Glra2<tm1Clc>/Glra2<tm1Clc> PMID:16847326
- Ptchd1 (patched domain containing 1): Ptchd1<tm2.2Gfng>/Y PMID:27007844

Further genes annotated to more specific terms (4):
Scn4b, Phf6, Dagla, Scn9a

Phenotype: abnormal single cell response
altered values from controls obtained upon extra- or intracellular recordings from single cells
Identifier: MP:0003463
Parent terms: is a abnormal nervous system electrophysiology
Child terms with annotated genes: abnormal single cell response threshold (4); abnormal single cell response intensity (2)
